microRNA set: GO0032355 response to estradiol stimulus
Species: Mus musculus
Database: miEAA, miRWalk GO mature

microRNAs (15):
mmu-let-7b-5p, mmu-miR-93-5p, mmu-miR-124-3p, mmu-miR-122-5p, mmu-miR-17-5p, mmu-miR-106b-5p, mmu-miR-503-5p, mmu-miR-223-3p, mmu-miR-324-3p, mmu-miR-200a-3p, mmu-miR-106a-5p, mmu-miR-20a-5p, mmu-miR-541-5p, mmu-miR-362-5p, mmu-miR-9-5p
